GO term: cellular detoxification of fluoride
Species: Candidozyma auris
Database: Gene Ontology annotations
Description: Any process carried out at the cellular level that reduces or removes the toxicity of a fluoride. These may include chemical modification or transport of fluoride away from sensitive areas and to compartments or complexes whose purpose is sequestration of the toxic substance.
Identifier: GO:0140114
Parent terms: is a detoxification of inorganic compound; is a cellular detoxification; part of cellular response to fluoride
Aspect: biological process
Evidence codes: IEA electronic annotation

Genes annotated directly (1):
- B9J08_000436: acts upstream of or within, IEA
